SSR1 (Homo sapiens): relations recorded in MSigDB transcription factor motif sets

SSR1 has its expression controlled by CEBPA; MAFG; MAX; MAZ; MYC; NFE2L1; SP1; TLX2.